Organism: Mus musculus
Source: DoRothEA, low-confidence levels D and E
Confidence scale: A (highest, curated) to E (lowest, predicted from motifs or co-expression)

Confidence E, positive mode of regulation (683):
Fhip1b Tax1bp1 Osgep Ptpn11 Edc3 Fbxl12 Rnf166 Polr2h Tsen54 Nomo1 Wdr59 Tmem175 Ttll3 Pced1a Gusb Snap29 Egln2 Bglap2 Zfp523 Spata33 Chrna10 Gdi1 Dgcr6 Tut1 Dhx16
Mroh6 Telo2 Rbck1 Gpt Otud5 Kri1 Mef2b Faap100 Zfp961 Mib2 Catsperg2 Slc35h1 Prr22 Cramp1 Tsc2 Nr1h3 3110040N11Rik Lrrc37a Bricd5 Drg2 Ddx51 Ankmy1 Rassf7 Ints15 Rrp8
Serhl Cactin Slc75a1 Ercc5 Inpp5k Csnk2b Rbm5 Ccnl2 Mettl3 Kat2a Elmod3 Tmem42 Tmem222 Ccdc61 Pidd1 Tmem86b Cdv3 Tepsin Kat8 Zfp282 Kctd13 Chtf18 Nfkbid Rex1bd Smarcd3
Thoc1 Armh1 Mapre1 Cdan1 Sync Qtrt1 Prr3 Ndufa13 Ppcdc 4931414P19Rik Entpd2 Zkscan6 Ddx56 Lmbr1l Mettl25b Tmem219 Spout1 Setd4 Uckl1 Mtfr1l Vps28 Dcakd Pgghg Sugp1 Ncoa4
Tnfrsf14 Mdm4 Lime1 Crygs Laptm4a Yjefn3 Lamp2 Lztr1 Prr14 Mtg2 Trp53i13 Cyth2 Coq8b Zfp444 Recql Rab40b Entr1 Igsf8 Adck5 D2hgdh Ndufa11 Zfp386 Ppp1r3e Vamp7 Ankrd24
Tubgcp2 Ankrd23 Bcat2 Txnrd2 Pmfbp1 Gphr Fastk Cntrob Arfgap2 Dmap1 Trappc14 Anks3 Sel1l Galt Emc9 Bglap3 Wbp2nl Otub1 Cenpt Mob2 Tpcn1 Itgb1 Ntn5 Ciao3 Arhgef1
B3gat3 Fbxw5 Arl6ip4 Nprl3 Sirt6 Fbxl6 Ing5 Stx18 Commd3 Cfap298 Catsperh Tmco6 Cnot3 Dxo Trmu Men1 Ap4b1 Naxd Ca5a Dph7 Nckipsd Stk11ip Rhbdd3 Bicra Smpd3
C1qtnf6 Neil1 Alkbh6 Nat9 Rnf11 Ap2a2 Leap2 Grk2 Ip6k2 Fam3a Kpna3 Stat2 Pnkp Ager Inafm1 Bbs1 Csad Tpra1 Exosc10 Fam229a Rnf215 Cnpy2 Capza2 Pnpla6 Zmiz2
Ikbkb Zgpat Vps9d1 Miip Ankrd16 Mrpl53 Irf3 Cnksr1 Fbf1 Dnajc4 Kxd1 Aars2 St7l Cep164 Bacc1 Sprn Ddx39b Cxxc1 Snrnp70 Tex22 Nt5c Aspscr1 Paip2 Agbl2 Npepl1
Slc25a28 Mrpl23 Anapc2 Dnajc17 Taz Tbcd Ap5z1 Pgap3 Coq4 Ccs Prmt7 Tbc1d10a Cfap410 Agap3 Stard3 Dgkq Brf1 Tars2 Sec23a Saxo4 Stk11 Rce1 Hexd Araf Sirt7
Card14 Rad9a Gpr35 Khdc4 Ccdc12 Chkb Pold4 E4f1 Zfp276 Phpt1 Pan2 Gpr108 Aup1 Ogg1 Arhgap33 Acy1 Tsnaxip1 Faah Acbd4 Lpar2 Tradd Syce2 Pofut2 Sharpin Ighmbp2
Slc27a5 Drd4 Ppm1m Pogz Apbb3 G3bp2 Ccdc157 Chmp1a Polg2 Sigirr Cpt1b Coro7 Slc12a9 Pick1 Arrdc1 Strada Eme2 Thbs3 Baiap2l2 Myo15b Sh3glb2 Gsdmd Ptpn18 Wrap73 Pcyox1l
Zfyve27 Spdye4b Rab4b Lmf2 Spdye4a Rassf1 Naa10 B4galt7 Prnp Slc25a29 Dhx34 Xrcc3 Wdr24 Supt7l Paxx Nme3 Ap4m1 Tmem205 Cdk5rap3 Ppp1r37 Mrpl38 Iars2 Enkd1 Zscan18 Tcf25
Polrmt Ccny Atf6b Ercc1 Abhd16a Capn10 Naa60 Dcaf15 Tgoln1 Tmem260 Ptcd1 Tubgcp6 Cdc50a Tjap1 Ss18l1 Izumo4 Fhip2b Gps2 Fitm1 Lrrc75b Tmem161a Zfp335 Sfi1 Sympk Znhit1
Gdpgp1 Ppp1r35 Mau2 Nadsyn1 Mzf1 Nprl2 L3mbtl2 Wdr83 Poll Gba2 Rsrp1 Phka2 Hinfp Wdr90 Cchcr1 Llgl2 Ccdc22 Ten1 Ppox Atat1 Acad12 Tsc22d4 Fam193b Rgl2 Ankrd54
Cdk9 Zdhhc8 Smap1 2310011J03Rik Sapcd1 Clasrp P4htm Spg7 Anapc7 Mrnip Lemd2 Ess2 Msto1 Zfp692 Gps1 Gripap1 Zfp839 Zfp719 Zfp385c Bivm Ankrd13d Map2k2 Gga1 Hdac10 Mxd3
Ccdc88b Tmem116 Zglp1 Tmem234 Aaas Mrpl28 Morn1 Ribc1 Acot8 Dcst2 Stx16 U2af1l4 Arl1 Ptcd3 Noxa1 Rangrf Unk Ces4a Ssh3 Nr6a1 Msantd2 Ppp1r12c Man2c1 Lamtor4 Mms19
Zdhhc1 Trmt1 Cep95 Mbd1 Rbm10 Arcn1 Cdrt4 Csde1 Nckap1 Tmem94 Txnrd1 Cltc Smg9 Hyal1 Myh3 Thap3 Aarsd1 Rxrb Acaa1b Tektip1 Sh2b1 Dennd4b Mthfsd Psme3ip1 Taf1c
Hdhd3 Dalrd3 Haus5 Tnfrsf25 Gak Phkg2 Sgsm2 Cby1 Xab2 Hdac6 Arfgap1 Ccdc47 Nsun6 Cpne1 Ndufv1 Cars2 Ccdc154 Capn3 Dhx58 Matcap1 Pi4kb Pin1 Ttc21a Sirt3 Acsf3
Plekhj1 Hgh1 Washc1 Cnot9 Zfp446 Catsperg1 Akap8l Mogs Safb2 Dis3l2 Cldn15 Ulk3 Trim11 Miga2 Vill Dnase1l2 Sgsm3 Prpf31 Cdk10 Osbpl7 Skic2 Eif2b5 Iqcc Decr2 Arid3b
Ddt Cul9 Scx Trpm4 Acd Bcs1l Wfikkn1 Lin7b Ndor1 Idua Chka Ppfia3 Mutyh Cep131 Adamts13 Nosip Rfng Adam9 Ankzf1 Prpf3 Ino80e Ilkap Nubp2 Trim41 Pop5
Cc2d1a Acaa1a Tmem91 Cdk5rap1 Lrrc27 Calu Pla2g6 Mks1 Endov Kmt5c Bglap Smpd4 Lcat Zfp78 Usp20 Metap1d Aptx Ano6 Ap1g2 Arl16 Ift122 Cdk11b Zfp141 Pcgf3 Yju2b
Actr5 Clk2 Slc26a6 Gns Lmntd2 Brat1 Rnaseh2c Mta1 Zmym6 Scrn2 Elmo3 Sf3a2 Usf1 Mtdh Pigq Pcbp4 Fam131a Ubxn11 Acad10 Stxbp2 Usp21 Dhrs1 Ptov1 Zbtb17 C2cd2l
Cc2d1b Banp Ccdc24 Fcsk Dnal4 Eif4g2 Snrnp35 Prkrip1 Trpt1 Def6 Zfp169 Ppp1r16a Dgat1 Smpd2 Lcn12 Tmem259 Mtmr14 Echdc2 Mus81 Nol12 Rnf25 Mapk8ip3 Nisch 1700102P08Rik Kifc2
Gtf3c5 Col9a2 Pmpca Atp13a1 Phldb3 Polm Kif22 Apba3 Engase 2310033P09Rik Cep43 Fbxl9 Ccdc159 Ccdc57 Cog7 Lamc1 Snapc4 Ift43 Borcs8 Eif3a Tyk2 9430015G10Rik Dus1l Mok Ints11
Drc12 Ccdc17 Lbhd1 Dtx2 Msantd1 Phykpl Luc7l Pin1rt1 Fam98c Rbm39 Inpp5e Slc66a1 Aldh1b1 Sgta Gpatch1 Ogfr Sh3glb1 Rhot2 Rabep2 Zfand2b Xpnpep3 Csnk1a1 Atg4b Stk25 Slc27a1
Azi2 Ccar2 Rps6kb2 Tmem134 Tcirg1 Tra2a Trappc2l Gga3 Cops7b Clk3 Zfp202 Trmt2a Nelfa Mov10 Recql5 Pmf1 Scly Slc13a5 Ring1 Tmub2 Parp10 Fzr1 Commd4 Cyhr1 Ppt2
Dennd6b Pgap2 Pcp2 Srrt Sppl2b B020011L13Rik Wdr54 Rab40c

Transcription factor: Zbtb48 (zinc finger and BTB domain containing 48)
